Organism: Homo sapiens
Source: Harmonizome dataset DisGeNET Gene-Disease Associations
Set type: disease
Association: gene-disease associations curated from genetic association studies
Measurement: genetic association by data aggregation from genome-wide association and other genetic association studies

Genes (41):
- ACTB (actin beta)
- ADA (adenosine deaminase)
- ADORA2B (adenosine A2b receptor)
- CASP3 (caspase 3)
- CCL2 (C-C motif chemokine ligand 2)
- CCND1 (cyclin D1)
- CHRM3 (cholinergic receptor muscarinic 3)
- DCN (decorin)
- FGF2 (fibroblast growth factor 2)
- HDAC2 (histone deacetylase 2)
- HDAC7 (histone deacetylase 7)
- HDAC9 (histone deacetylase 9)
- HIF1A (hypoxia inducible factor 1 subunit alpha)
- IFNA2 (interferon alpha 2)
- IGF1 (insulin like growth factor 1)
- IL1A (interleukin 1 alpha)
- IL1B (interleukin 1 beta)
- IL6 (interleukin 6)
- LIPA (lipase A, lysosomal acid type)
- LOX (lysyl oxidase)
- MMP2 (matrix metallopeptidase 2)
- MMP9 (matrix metallopeptidase 9)
- PARP1 (poly(ADP-ribose) polymerase 1)
- PDE4A (phosphodiesterase 4A)
- PDE5A (phosphodiesterase 5A)
- POSTN (periostin)
- PPP1R1A (protein phosphatase 1 regulatory inhibitor subunit 1A)
- PTN (pleiotrophin)
- PTX3 (pentraxin 3)
- RUNX2 (RUNX family transcription factor 2)
- SERPINA1 (serpin family A member 1)
- SERPINE1 (serpin family E member 1)
- SETD2 (SET domain containing 2, histone lysine methyltransferase)
- SMAD2 (SMAD family member 2)
- SMAD3 (SMAD family member 3)
- SMAD7 (SMAD family member 7)
- TGFB1 (transforming growth factor beta 1)
- TGFBR1 (transforming growth factor beta receptor 1)
- TSPO (translocator protein)
- TWIST2 (twist family bHLH transcription factor 2)
- WNT2 (Wnt family member 2)

Set: Peyronie Disease
Link: https://www.disgenet.org/browser/0/1/0/C0030848
